ZNF316 (zinc finger protein 316)
Homo sapiens, ChEA3 tissue library, colon

Content: genes co-expressed with the factor in samples of this tissue

Co-expressed genes (300):
CROCC, CLCN7, SBF1, BRAT1, EEF1D, SUN2, EDC4, CSNK1G2, WDR81, PLCH2, ACAP3, NEURL4, AXIN1, CTBP1, AMPD2, MAN2A2, EML3, BAHD1, UPF1, DEXI, CRAMP1, CARS2, GIGYF1, GMEB2, RBM38,
WIPI2, SGSM2, INTS1, FLYWCH1, PPP1R9B, PLEKHM2, MFSD12, USP19, KDM4B, AMDHD2, FBXL19, RPS10, RNF31, TUBGCP6, ESS2, CD2BP2, RNF220, DGKZ, ABHD17A, RELT, DNASE1L2, TUBA8, MIB2, BTBD2, WDR6,
PPP6R2, PPP2R3B, EHMT2, SSBP4, OGFR, CMTR1, ZNF746, DHX34, DOC2GP, SKIC2, UBN1, STK11, PNPLA6, SMARCD3, TBC1D14, IRF2BP1, PYGO2, SIN3B, PACS2, MTA1, ALKBH5, TEKTIP1, ZNF174, RBM10, MBD3,
RGL2, PPP6R1, AKAP17A, ANAPC2, DPP7, CBX4, PPP1R35, MYO9B, DXO, ZNF211, KMT2B, FBRSL1, ABCA2, FAAP100, RNF40, USP20, RFNG, NOTCH1, TCF3, ZNF276, OPRL1, RP11-574K11.31, XPO6, CIRBP, MARCHF9,
RP11-1212A22.4, ZFTA, UBXN6, SELENOO, ZNF598, SLC12A9, YY1, RP11-949J7.8, ZSWIM8, COQ10A, TYK2, SKOR1, POLG, ZNF783, ORAI1, AC004985.12, GNB2, ANKRD13D, MCM3AP, MAZ, MAP3K10, UNC45A, DEF8, DENND4B, DGKD,
PELI3, CDC34, VARS2, PATZ1, TATDN2, AGAP6, VPS51, SH2B2, RPL30, RFX1, AKT1, TMEM259, RAB44, ATXN7L3, RP11-274B21.3, OTUD5, ABCA7, GOLGA7B, PBX2, MAFK, FZR1, RAB11FIP3, TIGD3, KAT2A, BRD1,
KDM5C, TNK2, SCNN1D, AGAP3, GRK6, MKNK2, SCRIB, WDR24, WDTC1, MAP3K3, SEPTIN9, BICD2, ZFTRAF1, REXO1, TSPAN33, RAP1GAP2, CIC, NOP53, GRAMD1A, H1-10, INPPL1, KRT72, ZNF205, RNF166, AP5B1,
CAPN10, AGAP2, RP4-583P15.15, MC1R, ARHGEF1, ANO8, IMPDH1, FAM231D, PHF1, GPR162, RPL18, AP5Z1, IL27RA, MAPKBP1, CA15P1, PPP2R2D, SPNS1, KIAA0930, NELFB, MAN1B1, RCAN3, STX10, RASA3, ULK1, CCDC154,
FAM193B, CDKN2D, RALGDS, ARMC5, HEXD, MPRIP, RPS9, AGER, AGAP4, DVL1, FAM89B, XPC, TCP10L, ZNF862, BCR, TMEM86B, CUL9, USF2, ALDH16A1, ATP13A1, NPEPL1, HEXIM2, SNRNP70, EVI5L, TAF1C,
POMT1, ZNF890P, KLHL22, PANX2, TBCD, COTL1, TYSND1, TCAP, SAP25, THAP11, PRDM11, RPL13A, XAB2, PTDSS2, LDB1, SIPA1, TRMT44, SLC25A42, P2RY11, SH3BP5, CRTC1, EIF3G, PTOV1, PRR12, PLA2G4B,
VPS9D1, TERF2IP, SNN, ARRDC2, NSUN5, ZNF337, TNRC6C, NUTM2A, FOXK2, AP2A1, PHRF1, ARHGAP45, CPSF1, SIAH2, PIGQ, RPS2, CACNA1I, LRWD1, PPM1M, LSM14B, MAF1, CRTC3, BEND3P3, SLC45A4, SLC4A2,
CICP14, RNF187, PLPPR2, RBM19, ZBTB32, IP6K1, TBKBP1, XKR8, USP21, FYN, SLC66A2, MEX3D, RP11-206L10.2, ZDHHC8, RPS21, DBNL, C11orf68, ZDHHC18, ZBTB46, ZNF335, TBC1D10B, NCAPH2, RP11-274B21.12, FAM53B, MAP2K1
